Organism: Homo sapiens
Source: Harmonizome dataset TISSUES Text-mining Tissue Protein Expression Evidence Scores
Set type: tissue
Association: protein-tissue associations from automated text-mining of biomedical literature
Measurement: association by text-mining

Genes (965):
TP53 EGFR AKT1 PTEN CASP3 BAX MMP2 P2RY2 CDKN1A TNFSF10 MET MGMT IL1B PRKDC TACR1 PROM1 P2RY6 ANXA5 CASP9 MTOR JUN BCL2L1 PPAN-P2RY11 P2RY11 CCND1
DNMT3B MMP9 BIRC5 TNF TOP1 STAT3 CASP8 CDKN2A VEGFA CDK2 TAC1 TP53TG5 CDK4 IL6 HIF1A PLAU GFAP FN1 H2AX CRYAB RASL10A HGF NES FASLG TGFB1
FGF2 MIR21 PARP1 COX8A TNS1 DIABLO EGR1 ATM ADCY2 NFKBIA TGFB2 P2RY1 MDM2 PTN HSP90AA1 P2RY14 MCRIP2 CDKN1B ZNF320 SARS1 FBXO17 PDGFB E2F4 SEMA6B LGI1
HDAC9 TMEM14A XIAP ATP10B ABCG2 ATG5 CD44 BECN1 SLC6A1 RAC1 MIR184 SRC TIMP2 RAC3 IL1A ADGRB1 TERT CXCL8 IDH1 FPR1 GPR17 GTF3C5 RSL1D1 SPANXD IFNA1
PFDN1 CTSB PTPN11 ADAM17 YEATS4 CDC25C NGF TIMP1 PITX1 CHEK1 TNC CCNK F2R DNTT FLT1 IL13 CDK6 CEP350 WNT2 PRKD2 PTPRZ1 CASP7 P2RY4 RB1 HPD
PCDH18 ZSWIM5 CHI3L2 ST8SIA3 MUC5B RPS6KB1 SEBOX BCL2 ABCB1 CUL9 MIR221 PDCD4 ROS1 PI15 SRSF1 AGBL2 FOS LRRFIP1 APAF1 PTGS2 NRP1 ING4 HRH1 ITGAV IL13RA2
SPARC HRAS MIR145 RBL2 RFX1 TUBG2 THBS1 SMUG1 FOSB IFNB1 ABCC1 RSU1 LRRC4 SYF2 LDLR FOCAD ABCC3 PEA15 PTPRD PTPN12 TFPI2 KIF5B PLXNA1 CCN3 SEMA3B
ERBB2 AIFM1 SKP2 LAMA4 MMP1 CA9 GPR132 FURIN PRKCH CTSL MARK4 CEP162 SEC23IP CDK1 BMI1 MBTPS1 TSPO ICAM1 STAT1 KAT5 USH2A XRCC2 XRCC6 MAPK8 HSPA4
MAPK3 MAP4 ATAD3A MIR222 BCL2L11 TXLNA PSMD1 P2RX1 ULK1 CSTB GALC TFRC NDRG1 MDK ARF4 JAK2 P2RX2 P2RX3 CCNB1 ILK PPARA LGALS1 MGAT3 GLB1 CCR5
CCN1 IDO1 EEF2K PLA2G4A PPM1M BIRC3 RASAL2 MAP1LC3B SPHK1 SQSTM1 BAD TNFRSF10C ADAM10 PDE4C ST6GAL1 GJA1 APOE PHF3 TAT IGF1 SFN BIRC2 BCL2L12 MCL1 CTSS
RAD51 MAP2 ULK3 ST6GAL2 CD4 CSF2 RHBDD1 CALM3 TACR3 CALM2 CALM1 ERN1 ST8SIA1 GSTA4 ANKHD1 EIF2AK3 CAT ATG7 TYRO3 PLG CRK PBXIP1 VCAM1 NDUFA13 CARD6
BACE1 LIN54 IFIT1 PLEKHA1 STAG2 GRP PIK3CA CHI3L1 COQ8A ADGRB3 RPS6 SOX2 CDKN2B ZHX2 MAGED4 MAGED4B PDGFRB GSTA3 GDF15 CASP6 GSTA2 AEBP1 MT2A GSTA1 NMB
PCBP2 ANGPT2 FEN1 SRR SLC2A1 MMP24 CHRM3 RAP2B RAB1B PDGFA TK1 SAR1A TGIF2LX NTN4 FHL3 INPPL1 MELK SP1 ARF3 PSMG1 WEE1 BLZF1 NTN3 SPAG1 CXADR
FGFR1 GRB2 LGI2 PDGFRA H3-7 BFAR ADAM23 DDX5 H3-3A H3-3B MMP3 DUSP11 EAPP HLA-G COL16A1 PRNP PLK1 FOSL1 CNPY3 PML NEO1 RECK PLK2 SEMA3G SFRP4
MIR15B BCAR1 DES MAPT CCL2 MAPK9 XRCC5 ADGRB2 IGFBP7 SETDB1 GSK3B CAV1 CDH2 KNG1 VCAN KCNMA1 CDK7 DNASE1L3 MT1E CXCL3 ALK MIR137 CARD17P IFIT2 HK1
IGHV3-30 SSBP3 TFR2 SEPTIN7 VRK2 TNFRSF10B MX2 PPARG ETS1 HGFAC BNIP3L ADAR SERPINE2 TCFL5 LRIG3 CD109 FAP KIF23 NT5C2 GADD45A HMCN1 HLA-B MMP7 DNM2 AKT3
STIP1 TBXA2R RRM1 MAPK14 AURKB DUSP5 DEDD PSMB4 EIF4EBP1 SPOCK3 SCN3B IQGAP1 NOTCH1 SMC4 MMP28 CDK9 CCR3 SOD2 NSMAF CDC42 LGI4 HOXD10 IGF2 CHKA SIRPA
GNA12 F2RL1 PCNA ESRRG MYC DAP3 COX6A1 MRPS7 PARP2 NOTCH2NLA GHRH NUCLEOLIN PSEN1 SYNJ2 NOTCH2 ADM SAMD9 RET PHLPP1 CNR1 ITGA11 CD177 S1PR2 PLEK PSMA5
XBP1 CARD10 SC5D EFL1 PNKP F3 STARD6 LGALS8 NAV3 SLC26A11 S100B PTK2B ADAM28 ZFP36 FNTA DOHH MIR10B GUCY1A1 ATF1 LHFPL5 GLI1 SIM2 CREB1 DNMT3A CXCL10
FNDC3B OSM TF SOX14 ASPM AKR7A2 VCL MT1A ANXA2 ARHGAP21 PDE4DIP PTPRB PRKN AKT2 LGI3 NF2 MRPL12 PRPS1L1 GFPT2 GPR162 IGF1R FGF1 P2RX7 HIC1 PTBP1
LIG4 P2RX4 NDUFV2 SCGB1D1 MCRS1 IGFBP3 OLIG2 GDNF PLD2 ARF6 RPL10 MMP21 CSPG4 PDE4A CAST SEPHS1 CEMIP DECR1 TET3 CORO1C EMC10 TRPC3 GUCY1B1 UBE4A RAP1B
MKNK2 NT5E CCND3 CHST1 SPINT1 FGF9 MIR17 SEMA3A COL18A1 GNAS GAPDH SMPD2 CH25H CCL13 TMSB10 NF1 RAD50 HMGCS1 ADGRE2 SEMA3D HELZ DHCR7 CYP4F22 DCTN2 IFNL2
NPC2 NPC1L1 ITGB5 NUMA1 HCN2 ENC1 IFNL1 COL14A1 FDPS MBD1 ING1 HOXC11 SLC44A1 NPC1 ALOX5 AZU1 IFNL3 SPAST EPHA5 SAA4 MGAT5 NOB1 UNC5A UPP1 CPT1C
METTL13 MMP11 RNF2 HOXC6 IFNA2 ZEB1 SLC29A2 ALOX12 ADORA3 TIGAR DYNC1LI1 EFNA1 F11R LIN7A ARPP19 CD3D L1CAM CBX7 MIR130B IL1RN RECQL MX1 ARHGDIA SUV39H1 GCM1
SEMA3E SLC29A1 GRPR CDH1 CDK20 SCD ERO1A ERAP2 PLEKHF1 IGFBP5 SLC44A2 CALU PMEPA1 AGRP ABCA1 PRMT1 C5AR1 GPR183 PHYH DCK CASP2 MAGEC1 API5 GPR39 MARK3
DDB2 ADK KIF11 ICAM2 NKD2 GPR15 USP18 CUL5 RPL19 FUS MMP19 C1S ATF4 INPP4B HBA1 P2RY12 MMP20 CDKN2D HSF2 PNP EEF2 AKR1A1 DGKZ SLC29A4 CBL
CAPN2 LPAR4 BAK1 ENTPD2 TUB PCNT SMAD3 ADAM19 PLCB3 NGB RGS2 EIF2S1 CTSA DKK1 F10 PARP3 NFKBIE ZFX HSPA14 DCTN1 AIRE GNA15 GNA11 MMP25 MYL2
SMAD2 HEPACAM PRSS3 NACA3P SUCLG2 FANCC LTA TNIP1 BDKRB1 TXNL1 MYBL2 TACR2 TPGS2 RHBG MPG XPC EP400 CADM3 CDK2AP1 BDKRB2 RAPGEF3 RAPGEF4 LAP3 TYR ADAM9
FFAR4 MIR203A NACA PRDX3 SEPTIN3 TEN1 ASH2L FANCA CYSLTR1 HAAO C3AR1 PDCL2 INPP5A LIN9 GCSH TRRAP TCF12 SORL1 ZFY IFT122 CD79A TP53INP1 SLC38A5 CA10 PDE1A
ARF5 BUB1B MYLK RHCG SLC7A4 VAV2 PDE4B CLU TOP2B MIRLET7D RUVBL2 CRYZ RGS3 CNTF MGAM KLK15 GNS TMEM132D F5 FANCD2 HEXIM1 PTGDS FOXO1 PTPRG MTR
MORF4 ANKRD2 SPARCL1 ST3GAL3 STC2 APOA2 ICA1 EDNRB GSR GUSB SMC1A FEZ1 IMPA1 ADAM12 HSP90B1 APOC3 DAGLA C1R CYP2C8 GHSR HDAC4 MIR25 CCRL2 LPAR2 ENPEP
MMP12 LRP5 NPY FGFR4 MIER1 RHAG TFAP2B PLCG1 S1PR1 ACOT7 BMF CCNDBP1 C1QB SERPINA3 ABCC4 CYP4A11 SLC7A5 PLA2G10 PDZD4 TPMT FFAR1 PLA2G6 PA2G4 SEMA3F CIITA
TNFSF8 NRXN3 DAO CD58 MCM3 SAA2 CCND2 LAMC1 JAK1 PPT1 LRP1B KLF8 PFKFB2 MT1F AURKC ADORA2B HBA2 HMMR HPGD MCM8 ACD HSF1 LINS1 NKD1 TIAM1
LSP1 CEBPB CCNH GRIN3B DDX21 RAP1A RAN NTN1 EDNRA KYNU SPATA21 INPP5D MPIG6B LRPAP1 CUL4A MIR214 PDCD5 DEK AKAP13 ADAM22 FOXM1 NMBR FZD9 HNRNPC MIR19A
MTA2 DLAT PIKFYVE IL1RAP UGP2 NEDD9 KMO CBR3 AASDHPPT ELN KHSRP DLD PTBP2 INSM1 IGFBP4 SERPIND1 ARF1 CIDEB RIGI ENDOG PRMT2 FOXQ1 PLAUR ADCY8 KLHL2
CCR8 MST1R NME3 HEATR6 NME4 DAAM1 ASIC1 MEN1 MIR185 EDN2 TYK2 ERBB3 FABP4 HBP1 NCSTN IL33R FERMT2 SRGN CD55 CXCR4 PTPRJ EFNB3 CBS TGS1 GLS2
FCN3 BRDT BUB3 DNMT3L TUBA1A SERPINB1 SRSF5 AMOT HTR1B PLXNA4 ERCC1 CKB CYTH1 DCN GTF2I SPP1 HDAC8 SLC16A8 IRF9 GLUD1 ABCC2 SLC1A3 LOXL2 AHNAK ROCK1P1
UTS2 STYK1 FCN2 MT1X SLC46A1 EDN3 CIP2A CD74 PKD1 ADGRG1 GNAQ VEGFB ATF3 GLO1 PLA2G2A MASP1 MLC1 PKD1P6 BUB1 NFKBIB HSPA8 FGD1 OXA1L ESM1 USP2
MXI1 GML NHS FERMT1 SP100 BBS1 LGALS7 AXL RNASE3 FSCN2 TNFRSF10A AKR1C3 MAP2K3 HMGB1 SPTLC2

Gene set: astrocytoma cell line
